Transcription factor: lir-3 (Transcription factor lir-3)
Species: Caenorhabditis elegans
Database: TFLink, small- and large-scale evidence

Targets (778):
abcf-2 abcf-3 acdh-13 acin-1 acl-1 aco-2 acs-19 acs-2 acy-1 adm-4 adr-1 agt-2 aha-1 ahsa-1 aipl-1 air-2 aka-1 akap-17A alg-5 algn-14 algn-6 alh-9 allo-1 anmt-1 ant-1.1
apm-1 app-1 aps-1 apy-1 ari-1.4 arp-11 arv-1 asb-2 asd-1 asg-2 ash-2 asic-2 atad-3 athp-1 atp-1 atp-2 atp-5 atx-2 baf-1 bag-1 bath-42 bcat-1 bcl-7 bet-2 bir-1
bmy-1 brc-1 bre-4 btf-1 calu-2 cap-1 cap-2 cash-1 cav-2 cbp-1 ccch-3 cct-1 cct-2 cct-6 cct-7 cct-8 ccz-1 cdc-14 cdc-48.1 cdc-48.2 cdc-6 cdc-73 cdgs-1 cdk-5 cdk-9
cebp-2 cec-3 ceclc-5 ced-5 cee-1 ceh-21 ceh-38 cept-2 cest-5.1 cfim-1 cgh-1 chaf-1 chd-7 chmp-7 cisd-3.2 cJTB-like clec-104 clec-53 clh-5 clip-1 clpp-1 cls-3 clsp-1 clu-1 cnb-1
cnk-1 coa-3 cogc-2 cogc-3 col-185 col-2 col-38 col-63 col-71 copd-1 copz-1 coq-5 cox-14 cox-5A cox-6A cpf-2 cpn-3 cpsf-1 cpt-2 csb-1 ctf-4 ctns-1 cul-4 cwc-15 cyc-1
cyc-2.1 cye-1 cyn-10 cyn-4 czw-1 dad-1 dagl-2 dao-5 dbt-1 dcn-1 dcs-1 ddp-1 ddx-23 dhhc-4 dhs-1 dhs-8 dld-1 dnc-2 dnc-4 dnj-10 dnj-11 dnj-12 dnj-13 dnj-19 dnj-28
dnj-9 dnsn-1 dph-2 dpm-3 dpy-22 dpy-23 dpy-30 drr-2 dsh-2 duo-3 dvc-1 dyn-1 ears-2 eas-1 edc-4 eef-1A.1 eef-1B.1 eef-1G eef-2 eel-1 efl-1 egg-5 egl-30 ego-2 ehs-1
eif-1 eif-2Bbeta eif-2Bdelta eif-2Bgamma eif-3.B eif-3.C eif-3.D eif-3.E eif-3.I ekl-1 ekl-4 ekl-6 elpc-1 elpc-2 elpc-4 emb-1 emc-1 emc-6 enpl-1 enu-3.1 epg-7 epg-8 epn-1 erfa-1 ergi-3
erh-1 evl-14 exoc-7 exos-3 exos-8 exos-9 fars-1 fbxa-90 fbxb-58 fbxb-85 fbxb-88 fce-2 fib-1 fipr-17 fitm-2 fli-1 flp-23 fubl-2 fust-1 fzo-1 gad-1 gcy-33 gei-6 gfi-3 gfm-1
glr-6 gly-13 gly-5 gly-9 gmps-1 gna-1 gpa-9 gpap-1 grp-1 gst-27 hach-1 haf-3 hat-1 hcp-6 hda-11 hda-6 hel-1 hex-3 hgap-2 hil-7 him-10 hint-3 hira-1 his-1 his-2
his-3 hmg-1.2 hmgs-1 hpo-9 hpr-17 hpr-9 hsp-1 hsp-110 hsp-3 hsp-60 hsp-90 hsr-9 hst-2 htz-1 hxk-2 hyls-1 icd-1 icd-2 idhg-1 ifet-1 iff-2 ift-43 ify-1 ikb-1 ikke-1
ima-1 ima-2 imb-1 imb-3 imp-2 ins-39 ints-1 ints-4 ints-8 ipla-6 iscu-1 isy-1 jmjc-1 jmjd-1.2 jtr-1 kars-1 kat-1 kel-3 kgb-1 klc-1 kle-2 klp-18 knl-1 krr-1 lact-9
larp-1 larp-5 lbp-4 lcmt-1 ldp-1 lem-2 let-607 let-630 let-70 lgg-1 lgg-2 lig-4 lin-13 lin-25 lin-28 lin-35 lin-36 lin-45 lin-46 lin-49 lin-53 lin-54 lin-66 lin-7 lin-9
lir-3 lmtr-3 lpd-2 lpd-9 lron-10 lst-5 lst-6 madf-11 malt-1 mans-3 mars-1 mau-2 mcm-10 mcrs-1 mdf-1 mdh-2 mdl-1 mdt-18 mdt-22 mdt-26 mdt-8 mec-6 mek-5 mel-26 mep-1
mesp-1 metr-1 mex-1 mff-2 mib-1 mics-1 micu-1 mif-4 mig-22 mig-38 mig-5 miz-1 mlcd-1 mnk-1 mog-3 mog-4 mppb-1 mpz-3 mre-11 mrg-1 mrpl-1 mrpl-15 mrpl-17 mrpl-18 mrpl-23
mrpl-28 mrpl-47 mrpl-49 mrps-17 mrps-18B mrps-21 mrps-24 mrps-28 mrps-35 mrt-2 mtm-3 mtss-1 mtx-1 mut-15 mys-1 nac-1 nas-10 nasp-2 ndc-80 ndk-1 ndx-6 nep-26 nfi-1 nfx-1 nhl-2
nhr-142 nhr-255 nhr-34 nhr-47 nhr-68 nipi-3 nlp-4 nmad-1 nol-16 nol-56 nol-58 nola-3 nos-3 npp-1 npp-12 npp-13 npp-22 npp-3 npp-6 npp-7 npp-8 nra-2 nrde-2 nrde-4 nsf-1
nspc-17 nsun-1 ntl-11 ntl-2.1 nucb-1 nurf-1 oaz-1 oga-1 ogt-1 osgl-1 otub-2 pabp-2 pafo-1 pak-2 pals-22 paqr-1 pas-1 pas-3 pash-1 pbs-3 pbs-7 pch-2 pck-2 pcn-1 pcrg-1
pdhk-2 pdi-3 pdi-6 pdzd-8 pfd-1 pfd-4 pfd-5 pfd-6 phb-2 pho-11 pigb-1 pign-1 piit-1 pinn-1 pir-1 pis-1 plrg-1 pms-2 pola-1 pole-1 polq-1 pph-4.1 ppm-1.A ppm-1.G ppm-2
pptr-2 pqn-18 pqn-21 pqn-51 pqn-59 pqn-70 pri-2 prp-19 prp-21 prp-8 prpf-4 psf-1 ptr-24 puf-9 rab-7 rad-54.L rae-1 ragc-1 ran-5 rbbp-5 rbc-2 rbd-1 rbg-2 rbg-3 rbm-25
rbm-28 rbm-5 rbmx-2 rcor-1 rde-2 rde-4 rde-8 rfc-2 rfc-4 rheb-1 ric-3 rict-1 rme-4 rnf-1 rnf-121 rnh-2 rnp-2 rom-4 romo-1 rpa-2 rpac-19 rpap-2 rpb-11 rpc-1 rpl-10a
rpl-11.2 rpl-12 rpl-13 rpl-14 rpl-15 rpl-18 rpl-18A rpl-22 rpl-23 rpl-23A.2 rpl-28 rpl-35 rpl-36 rpl-37A rpl-41.2 rpl-5 rpl-6 rpl-7A rpn-11 rpn-13 rpn-3 rpn-5 rpn-9 rpoa-12 rps-12
rps-13 rps-14 rps-15 rps-19 rps-20 rps-23 rps-24 rps-26 rps-28 rps-29 rps-3A rps-4 rpsa-1 rpt-2 rrsr-1 rsl-24D1 rsp-5 rsy-1 rtcb-1 rtfo-1 ruvb-1 ruvb-2 sam-4 san-1 sas-4
sas-5 sax-2 scc-1 scc-2 scd-1 sco-1 scpl-3 sdc-2 sds-22 sdz-1 sec-12 sec-15 sec-23 sec-24.1 sec-3 sec-5 sec-61.B sec-61.G seip-1 serp-1.1 set-16 set-2 set-21 set-26 set-4
set-6 sfxn-1.2 simr-1 sip-1 ska-1 ska-3 slc-25A42 sld-2 slrp-1 sly-1 sma-2 sma-9 smc-3 smc-5 smcl-1 smr-1 sms-2 smu-2 sna-2 snap-1 snpc-3.4 snr-1 snr-3 snr-4 snt-2
snx-13 snx-3 sod-1 sop-3 sor-3 sorf-1 spas-1 spat-1 spat-3 spc-1 spcs-2 spd-1 spd-5 spe-39 spk-1 spn-4 spp-13 spr-1 sqd-1 srd-4 srd-44 sre-23 srh-16 srh-2 srh-89
srpa-68 ssb-1 ssup-72 suco-1 supr-1 sur-2 swp-1 sws-1 swsn-3 syf-2 sym-4 symk-1 syx-5 taf-11.3 taf-12 taf-4 taf-7.2 taf-8 tag-124 tag-266 tag-267 tag-280 tag-281 tag-322 tag-340
tag-342 tag-65 tag-72 tasp-1 tba-2 tbc-14 tbcd-1 tbck-1 tbg-1 teg-1 tgn-38 thoc-5 tiar-1 tim-1 timm-17B.1 tin-13 tin-9.1 tkt-1 tmem-107 tns-1 tofu-1 tom-1 tomm-20 tomm-7 top-2
tpp-2 tra-4 trap-3 tre-1 trm-2A trr-1 try-3 try-5 ttc-4 ttc-7 ttll-4 tub-2 tufm-2 twk-5 txdc-9 uba-5 ubc-25 ubc-6 ubc-7 ubh-4 ubql-1 ubr-4 ucr-2.1 ufbp-1 ufd-2
ufd-3 ufm-1 uggt-1 umps-1 unc-108 unc-112 unc-16 unc-40 unc-76 unc-85 uri-1 urm-1 usip-1 usp-39 usp-48 vbh-1 vha-12 vha-13 vha-9 vig-1 vps-20 vps-24 vps-25 vps-32.1 vps-33.1
vps-37 vps-39 vps-4 vps-51 vwa-8 wapl-1 wdr-23 wdr-46 wdr-5.3 wdr-60 wee-1.3 wip-1 wrm-1 wts-1 wve-1 wwp-1 xbp-1 xnd-1 xpa-1 yars-2 zig-7 zip-4 zipt-9 znf-207 ztf-23
ztf-7 zyg-1 zyg-11
